Organism: Canis lupus familiaris
Source: Gene Ontology annotations
Aspect: biological process
Evidence codes: IBA biological aspect of ancestor; IEA electronic annotation; ISS sequence or structural similarity

Genes annotated directly (4):
- CCL28 (C-C motif chemokine ligand 28): involved in, IBA
- CCL3 (chemokine (C-C motif) ligand 3): involved in, ISS
- CXCL8 (C-X-C motif chemokine ligand 8): involved in, IBA; IEA; ISS
- SRP54 (signal recognition particle 54): involved in, ISS

Genes annotated directly: involved in, IEA (11):
- SYK (spleen associated tyrosine kinase)
- ITGB2 (integrin subunit beta 2)
- CXADR (CXADR Ig-like cell adhesion molecule)
- FCER1G (Fc epsilon receptor Ig)
- AGTR1 (angiotensin II receptor type 1)
- S100A9 (S100 calcium binding protein A9)
- A0A8I3N5L4
- A0A8I3MUT0
- CKLF (chemokine like factor)
- AGTR2 (angiotensin II receptor type 2)
- GBF1 (golgi brefeldin A resistant guanine nucleotide exchange factor 1)

Genes annotated directly: involved in, IBA; IEA (11):
A0A8I3SA57, CXCL10, CXCL13, CXCR2, JAML, LGALS3, LOC106557449, LOC119881359, PIKFYVE, PPBP, TREM1

GO term: neutrophil chemotaxis
The directed movement of a neutrophil cell, the most numerous polymorphonuclear leukocyte found in the blood, in response to an external stimulus, usually an infection or wounding.
Identifier: GO:0030593
Parent terms: is a granulocyte chemotaxis; is a neutrophil migration
